stabilization of membrane potential (GO:0030322)
Caenorhabditis elegans, WormEnrichr library Coexpression Predicted GO Biological Process 2018

Set type: genes predicted for the term from their co-expression with genes already linked to it

Genes (200):
npr-18, snn-1, lgc-55, mec-2, lgc-58, tmc-1, cha-1, kvs-1, sem-4, nca-2, dop-3, lgc-39, egl-21, ins-1, mec-17, gar-1, gbb-1, klu-2, npr-1, snet-1, gpa-2, flp-9, che-12, unc-7, saeg-1,
dop-1, cdkl-1, glc-3, lgc-46, cdk-14, rbf-1, gpa-7, unc-10, unc-8, daf-37, gnrr-4, twk-7, abts-3, snt-3, kin-2, klu-1, ida-1, gpa-3, tig-2, F10E7.9, egl-23, unc-43, cal-2, pdfr-1, slo-2,
pde-1, glc-4, egl-36, F43C9.2, rab-37, lron-14, kcnl-2, ccb-1, tag-180, ser-2, nac-3, eat-4, twk-29, unc-79, ckk-1, egl-8, npr-3, lite-1, unc-103, lgc-38, egl-19, lgc-56, acy-1, glr-5, flp-22,
aat-5, amt-3, snf-11, tyra-3, rgs-3, ceh-18, ckr-2, ins-18, acr-2, tax-6, unc-41, sng-1, acr-19, gpa-14, unc-14, lgc-41, kin-29, acy-2, ubc-17, dop-5, gar-2, tom-1, mec-3, twk-17, unc-17,
unc-58, twk-43, clip-1, rga-6, jnk-1, snt-1, C01C4.3, bug-1, tyra-2, pde-4, cka-2, F54C9.7, snt-5, kin-1, qui-1, avr-14, mec-7, unc-47, unc-4, cdka-1, frm-3, ptl-1, marc-5, mec-4, mec-9,
cab-1, snt-7, mps-1, cal-4, flp-18, unc-80, sol-1, unc-104, gbb-2, flp-11, unc-18, ras-1, unc-36, trk-1, gar-3, sbt-1, trp-1, unc-13, tbc-8, rab-3, aex-6, tpa-1, npr-16, cho-1, jph-1,
egl-2, dop-2, madd-4, unc-77, tbc-16, snt-4, syd-1, inpp-1, mec-1, lgc-57, flp-16, feh-1, kcc-2, egl-47, irk-1, Y42A5A.1, ncx-4, F21D12.3, nlp-7, cmk-1, cpna-4, mgl-3, npr-28, mec-18, flp-8,
dat-1, npr-27, unc-49, acr-12, unc-25, flp-1, ser-7, nlp-14, cpna-5, dyc-1, odr-2, des-2, unc-2, plc-1, lgc-30, nlp-1, aex-3, unc-9, scd-2, gpcp-1, daf-38, cpx-1, dlk-1, lev-1, sad-1
